# PMC9046571-Table 1.docx-0-ABL1 ABL1

Organism: Homo sapiens
Source: Enrichr library Rummagene kinases
Set type: gene sets mined from supplementary tables of open-access papers
Resource: https://rummagene.com/

Genes (80):
- AFF3 (ALF transcription elongation factor 3)
- APEX1 (apurinic/apyrimidinic endodeoxyribonuclease 1)
- ARHGAP6 (Rho GTPase activating protein 6)
- ASXL1 (ASXL transcriptional regulator 1)
- AXL (AXL receptor tyrosine kinase)
- BCL2L2 (BCL2 like 2)
- BLK (BLK proto-oncogene, Src family tyrosine kinase)
- BRIP1 (BRCA1 interacting DNA helicase 1)
- CASP8 (caspase 8)
- CCNE1 (cyclin E1)
- CD70 (CD70 molecule)
- CDK2 (cyclin dependent kinase 2)
- CEBPA (CCAAT enhancer binding protein alpha)
- CNOT2 (CCR4-NOT transcription complex subunit 2)
- CSF1R (colony stimulating factor 1 receptor)
- CUL3 (cullin 3)
- DDR1 (discoidin domain receptor tyrosine kinase 1)
- DNMT3A (DNA methyltransferase 3 alpha)
- EED (embryonic ectoderm development)
- EPHA3 (EPH receptor A3)
- ERBB3 (erb-b2 receptor tyrosine kinase 3)
- ERRFI1 (ERBB receptor feedback inhibitor 1)
- EZR (ezrin)
- FANCG (FA complementation group G)
- FAT4 (FAT atypical cadherin 4)
- FGF18 (fibroblast growth factor 18)
- FGF6 (fibroblast growth factor 6)
- FH (fumarate hydratase)
- FOXA1 (forkhead box A1)
- GALNT12 (polypeptide N-acetylgalactosaminyltransferase 12)
- GLI1 (GLI family zinc finger 1)
- GRIN2A (glutamate ionotropic receptor NMDA type subunit 2A)
- HDAC2 (histone deacetylase 2)
- HSD3B1 (hydroxy-delta-5-steroid dehydrogenase, 3 beta- and steroid delta-isomerase 1)
- HSD3B2 (hydroxy-delta-5-steroid dehydrogenase, 3 beta- and steroid delta-isomerase 2)
- IGF2 (insulin like growth factor 2)
- IRF4 (interferon regulatory factor 4)
- KAT6A (lysine acetyltransferase 6A)
- KLF5 (KLF transcription factor 5)
- LIMK1 (LIM domain kinase 1)
- LZTR1 (leucine zipper like post translational regulator 1)
- MAP2K4 (mitogen-activated protein kinase kinase 4)
- MDM2 (MDM2 proto-oncogene)
- MITF (melanocyte inducing transcription factor)
- MSH3 (mutS homolog 3)
- MYB (MYB proto-oncogene, transcription factor)
- NAB2 (NGFI-A binding protein 2)
- NF2 (NF2, moesin-ezrin-radixin like (MERLIN) tumor suppressor)
- NOTCH4 (notch receptor 4)
- NSD2 (nuclear receptor binding SET domain protein 2)
- NUP93 (nucleoporin 93)
- PARP2 (poly(ADP-ribose) polymerase 2)
- PHOX2B (paired like homeobox 2B)
- PIK3R1 (phosphoinositide-3-kinase regulatory subunit 1)
- PMS2 (PMS1 homolog 2, mismatch repair system component)
- PREX2 (phosphatidylinositol-3,4,5-trisphosphate dependent Rac exchange factor 2)
- PRSS1 (serine protease 1)
- PRSS2 (serine protease 2)
- PRSS3 (serine protease 3)
- PRSS3P2 (PRSS3 pseudogene 2)
- QKI (QKI, KH domain containing RNA binding)
- RAD52 (RAD52 DNA repair protein)
- RBBP8 (RB binding protein 8, endonuclease)
- REV3L (REV3 like, DNA directed polymerase zeta catalytic subunit)
- RNF43 (ring finger protein 43)
- RXRA (retinoid X receptor alpha)
- SERPINB3 (serpin family B member 3)
- SERPINB4 (serpin family B member 4)
- SLC1A2 (solute carrier family 1 member 2)
- SMARCA2 (SWI/SNF related BAF chromatin remodeling complex subunit ATPase 2)
- SOX2 (SRY-box transcription factor 2)
- SRMS (src-related kinase lacking C-terminal regulatory tyrosine and N-terminal myristylation sites)
- STK11 (serine/threonine kinase 11)
- TBX3 (T-box transcription factor 3)
- TET2 (tet methylcytosine dioxygenase 2)
- TMEM127 (transmembrane protein 127)
- TOP1 (DNA topoisomerase I)
- TSC2 (TSC complex subunit 2)
- WRN (WRN RecQ like helicase)
- ZBTB2 (zinc finger and BTB domain containing 2)

Study: PMC9046571
